dopamine binding
Homo sapiens, Harmonizome dataset GO Molecular Function Annotations 2015

Interacting selectively and non-covalently with dopamine, a catecholamine neurotransmitter formed by aromatic-L-amino-acid decarboxylase from 3,4-dihydroxy-L-phenylalanine. (Gene Ontology, GO_0035240)

Link: http://amigo.geneontology.org/amigo/term/GO:0035240
Set type: molecular function

Genes (10):
- ADRB1 (adrenoceptor beta 1)
- DRD1 (dopamine receptor D1)
- DRD2 (dopamine receptor D2)
- DRD3 (dopamine receptor D3)
- DRD4 (dopamine receptor D4)
- DRD5 (dopamine receptor D5)
- GPR143 (G protein-coupled receptor 143)
- HRH2 (histamine receptor H2)
- SLC6A3 (solute carrier family 6 member 3)
- TH (tyrosine hydroxylase)
